Gene list: Cytoplasmic Pattern Recognition Receptor Signaling Pathway (GO:0002753)
Species: Homo sapiens
Database: Enrichr library GO Biological Process 2026
Set type: genes annotated to a Gene Ontology biological process
Resource: http://www.geneontology.org/

Genes (31):
CLPB, IFIH1, MAVS, OAS3, TRIM25, IRF3, TRAF6, IPO5, RNF34, DHX58, RNF135, ITCH, IRF7, ALPK1, RELA, CYLD, DDX41, PHB2, RIGI, MAP2K6, STING1, PHB1, TBK1, TNFAIP3, CGAS,
TRAF3IP3, YWHAE, TIFA, BECN1, MAP3K7, DDX3X
